# GMP synthase activity

Organism: Macaca mulatta
Source: Gene Ontology annotations
Aspect: molecular function
Evidence codes: IBA biological aspect of ancestor; IEA electronic annotation

Catalysis of the reaction: ATP + XMP + NH4+ = AMP + diphosphate + GMP + 2H+.

Genes annotated directly (1):
- GMPS (guanine monophosphate synthase): enables, IEA; IBA

Identifier: GO:0003921
Parent terms: is a ligase activity, forming carbon-nitrogen bonds; part of GMP synthase (glutamine-hydrolyzing) activity
